# trichoblast, root epidermis

Organism: Oryza sativa
Source: Plant Cell Marker DataBase
Tissue: root epidermis

Markers, experimental evidence (2):
- LOC_Os03g60720: PMID 17098810
- LOC_Os07g31390: PMID 20811811

Plant Ontology: PO:0000262
